# AV node cell to bundle of His cell communication by electrical coupling

Organism: Canis lupus familiaris
Source: Gene Ontology annotations
Aspect: biological process
Evidence codes: IEA electronic annotation

The process that mediates signaling interactions between an AV node cardiomyocyte and a bundle of His cardiac muscle cell by transfer of current between their adjacent cytoplasms via intercellular protein channels.

Genes annotated directly (2):
- GJA5 (gap junction protein alpha 5): involved in, IEA
- GJC1 (gap junction protein gamma 1): involved in, IEA

Identifier: GO:0086053
Synonyms: atrioventricular node cell to bundle of His cell communication by electrical coupling
Parent terms: is a cell communication by electrical coupling involved in cardiac conduction; is a AV node cell to bundle of His cell communication
